neuron cellular homeostasis (GO:0070050)
Mus musculus, miEAA, GO Annotations indirect mature

microRNAs (120):
mmu-miR-8103 mmu-miR-486b-5p mmu-miR-124-3p mmu-miR-466p-3p mmu-miR-329-3p mmu-miR-340-5p mmu-miR-1306-5p mmu-miR-3473c mmu-miR-331-3p mmu-miR-466h-5p mmu-let-7f-5p mmu-miR-9-5p mmu-miR-362-3p mmu-miR-135a-5p mmu-miR-466q mmu-miR-384-3p mmu-miR-466m-3p mmu-miR-466k mmu-miR-3106-5p mmu-miR-183-5p mmu-miR-30e-5p mmu-miR-15a-5p mmu-miR-34b-5p mmu-miR-149-5p mmu-miR-875-5p
mmu-miR-5114 mmu-miR-3473a mmu-miR-467f mmu-miR-350-3p mmu-miR-425-5p mmu-miR-344e-3p mmu-miR-1961 mmu-miR-466p-5p mmu-miR-122-5p mmu-let-7e-5p mmu-miR-546 mmu-miR-5133 mmu-let-7d-5p mmu-miR-301b-3p mmu-miR-687 mmu-miR-328-3p mmu-miR-297a-5p mmu-miR-466i-5p mmu-miR-324-3p mmu-miR-3089-5p mmu-miR-466o-3p mmu-miR-101b-3p mmu-miR-669b-5p mmu-miR-466f-3p mmu-miR-1a-3p
mmu-miR-466j mmu-miR-194-5p mmu-miR-466b-3p mmu-miR-669m-5p mmu-miR-3961 mmu-miR-181d-5p mmu-let-7b-5p mmu-miR-541-5p mmu-miR-493-3p mmu-miR-466n-5p mmu-miR-206-3p mmu-miR-486a-5p mmu-miR-1897-5p mmu-miR-204-5p mmu-miR-466i-3p mmu-miR-5125 mmu-let-7g-5p mmu-miR-466m-5p mmu-miR-185-5p mmu-miR-1931 mmu-miR-1187 mmu-miR-200b-3p mmu-miR-7b-5p mmu-miR-466l-5p mmu-miR-297b-5p
mmu-let-7c-5p mmu-miR-144-3p mmu-miR-24-3p mmu-let-7i-5p mmu-miR-374b-5p mmu-let-7a-5p mmu-miR-3065-5p mmu-miR-362-5p mmu-miR-410-3p mmu-miR-669c-3p mmu-miR-17-5p mmu-miR-758-3p mmu-miR-26a-5p mmu-miR-3057-5p mmu-miR-19b-3p mmu-miR-369-3p mmu-miR-664-3p mmu-miR-297c-5p mmu-miR-466c-3p mmu-miR-139-5p mmu-miR-882 mmu-miR-20a-5p mmu-miR-466a-5p mmu-miR-466d-5p mmu-miR-1b-5p
mmu-miR-181a-5p mmu-miR-106a-5p mmu-miR-5101 mmu-miR-129-5p mmu-miR-543-3p mmu-miR-190a-5p mmu-miR-181c-5p mmu-miR-181b-5p mmu-miR-488-3p mmu-miR-29a-3p mmu-miR-344d-3p mmu-miR-451a mmu-miR-669f-3p mmu-miR-592-5p mmu-miR-544-5p mmu-miR-291b-3p mmu-miR-466e-5p mmu-miR-98-5p mmu-miR-16-5p mmu-miR-3475-3p
